Organism: Homo sapiens
Source: Rat Genome Database disease ontology annotations
Evidence codes: IAGP association of genotype and phenotype

Genes annotated directly (1):
- IL36RN (interleukin 36 receptor antagonist): IAGP from ClinVar; IAGP from OMIM; IAGP from ClinVar PMID:16199547; 15 more

Disease: pustular psoriasis 14
A psoriasis characterized by sudden, repeated episodes of high-grade fever, generalized rash, and disseminated pustules, with hyperleukocytosis and elevated serum levels of C-reactive protein that has material basis in homozygous or compound heterozygous mutation in the IL36RN gene on chromosome 2q14.
Identifier: DOID:0080474
Synonyms: acrodermatitis continua of Hallopeau; ACRODERMATITIS CONTINUA SUPPURATIVA OF HALLOPEAU; acute generalised pustular psoriasis; deficiency of IL-36R antagonist; deficiency of the interleukin-36 receptor antagonist; DITRA
Parent terms: is a psoriasis
